Organism: Mus musculus
Source: miEAA, miRTarBase mature

microRNAs (6):
- mmu-miR-1195
- mmu-miR-150-5p
- mmu-miR-3089-5p
- mmu-miR-5127
- mmu-miR-532-3p
- mmu-miR-546

microRNA set: Depdc5
